Organism: Mus musculus
Source: Alliance of Genome Resources disease annotations
Evidence codes: IEA electronic annotation; TAS traceable author statement

Associated genes (2):
- Hnrnpf (heterogeneous nuclear ribonucleoprotein F): implicated, TAS (Hnrnpf<tm1Jsdc>) PMID:31673025
- Slc5a2 (solute carrier family 5 (sodium/glucose cotransporter), member 2): implicated via orthology, IEA based on SLC5A2 (Hsa)

Further genes annotated to more specific terms (1):
- Slc16a12 (solute carrier family 16 (monocarboxylic acid transporters), member 12)

Disease: renal glycosuria
A renal tubular transport disease characterized by decreased renal tubular resorption of glucose from the urine in the absence of hyperglycemia and other signs of tubular dysfunction.
Identifier: DOID:9432
Synonyms: GLYS; GLYS1; renal diabetes; renal glucosuria
Parent terms: is a renal tubular transport disease; is a Glycosuria
Child terms with annotated genes: cataract 47 (1); familial renal glucosuria (1)
